Motor Neuron Disease
Homo sapiens, DisGeNET, all sources

UMLS: C0085084
Class: Disease or Syndrome

Score 0.3 or more (4):
- SOD1 (superoxide dismutase 1)
- PNPLA6 (patatin like domain 6, lysophospholipase)
- PRDX3 (peroxiredoxin 3)
- VIM (vimentin)

Score 0.1 to 0.3 (23):
- VEGFA (vascular endothelial growth factor A)
- IGHMBP2 (immunoglobulin mu DNA binding protein 2)
- MT3 (metallothionein 3)
- SOD2 (superoxide dismutase 2)
- VPS54 (VPS54 subunit of GARP complex)
- AIF1 (allograft inflammatory factor 1)
- SNCG (synuclein gamma)
- TARDBP (TAR DNA binding protein)
- RHOT1 (ras homolog family member T1)
- OPTN (optineurin)
- TBK1 (TANK binding kinase 1)
- NEK1 (NIMA related kinase 1)
- AR (androgen receptor)
- FUS (FUS DNA/RNA binding protein)
- IGFALS (insulin like growth factor binding protein acid labile subunit)
- STMN1 (stathmin 1)
- SMN1 (survival of motor neuron 1, telomeric)
- SMN2 (survival of motor neuron 2, centromeric)
- SNRPN (small nuclear ribonucleoprotein polypeptide N)
- SNURF (SNRPN upstream open reading frame)
- VAPB (VAMP associated protein B and C)
- ALS2 (alsin Rho guanine nucleotide exchange factor ALS2)
- C9orf72 (C9orf72-SMCR8 complex subunit)

Score below 0.1, mostly text-mined (159):
GRN, MAPT, DCTN1, GDNF, HSPB1, IGF1, OGA, BSCL2, APOE, NEFH, ATXN2, SLC1A2, VCP, SQSTM1, SIGMAR1, CHCHD10, APP, CNTF, CTF1, DYNC1H1, GTF2H1, NEFL, VRK1, KHDRBS1, NUP62,
CHMP2B, DCTN4, ANG, BCL2, BDNF, GFAP, GLE1, HEXB, AAAS, GEMIN2, PQBP1, SEMA3A, SETX, LAS1L, SLCO6A1, GSTK1, ACHE, ACTB, ANXA1, APRT, ASAH1, ATP7A, CAST, CAT, CDK5,
COL17A1, COX8A, DECR1, DSP, EPHA4, FCN2, FKBP1A, FOXO3, GAP43, GCHFR, GFRA1, GH1, GLRX, GRIA2, GRM2, GSTM1, GSTP1, GSTT1, HGF, NRG1, HK2, HLA-A, HNRNPA2B1, HP, HRES1,
HSPB2, IL12A, INS, LCN2, LY6E, MFAP1, MNAT1, MT-CO1, NAIP, NEFM, NT5E, PFN1, PIN1, PLS1, PON1, PRPH, PSEN1, PVR, RAB5A, RAN, RASGRF1, RNASE1, RPS6, RRAD, S100B,
SLC1A3, SNCA, SOS1, SPAST, STAT3, TBCE, TIA1, TNF, TP53, UCHL1, CDK5R1, HSPB3, AIFM1, SCAF11, NHERF2, EIF2AK3, ZEB2, TECPR2, FIG4, MFN2, HDAC6, CLEC10A, NOP56, TPPP, DDX20,
PARK7, KIF1B, SARM1, AGTPBP1, SYNE1, SIRT1, PPP1R15A, HSPB8, PABPC1, NOX1, UBQLN2, UBQLN1, EXOSC3, ATL1, CHCHD2, DCDC2, TREM2, TMEM106B, TMED9, DNAI7, TIGAR, GJD2, PLEKHG5, LSM2, ARHGEF28,
GEMIN6, C19orf12, CDCA5, LRRK2, NIPA1, HNRNPA3, MIR206, LOC643387, UPK3B
